Constitutive Signaling by AKT1 E17K in Cancer
Homo sapiens, Harmonizome dataset Reactome Pathways 2024

Link: https://reactome.org/PathwayBrowser/#/R-HSA-5674400
Set type: pathway
Association: protein-pathway associations from curated pathways
Measurement: association by literature curation

Genes (26):
TSC2, AKT1S1, GSK3A, FOXO4, RPS6KB2, RICTOR, FOXO1, MLST8, MAPKAP1, BAD, AKT1, CREB1, CHUK, AKT2, GSK3B, CDKN1A, NR4A1, CASP9, MTOR, PRR5, AKT3, FOXO6, PDPK1, MDM2, FOXO3,
CDKN1B
